# methylmalonic aciduria due to methylmalonyl-CoA mutase deficiency

Organism: Mus musculus
Source: Alliance of Genome Resources disease annotations
Evidence codes: IEA electronic annotation; TAS traceable author statement

A methylmalonic acidemia characterized by accumulation of methylmalonic acid in the blood that is unresponsive to vitamn B12 therapy and that has material basis in mutation in the MUT gene on chromosome 6p12.3.

Associated genes (1):
- Mmut (methylmalonyl-Coenzyme A mutase): implicated, TAS (Mmut<tm1Cpv>) PMID:17937813; TAS (Mmut<tm1Pai>) PMID:14555645; TAS PMID:23898205; 4 more | implicated via orthology, IEA based on MMUT (Hsa)

Identifier: DOID:0060740
Synonyms: MAMM; methylmalonic acidemia due to methylmalonyl-CoA mutase deficiency; MMA due to MCM Deficiency; vitamin B12-unresponsive methylmalonic aciduria
Parent terms: is a methylmalonic acidemia
